Organism: Mus musculus
Source: miEAA, GO Annotations indirect mature

microRNAs (12):
mmu-miR-125a-5p mmu-miR-155-3p mmu-miR-155-5p mmu-miR-183-5p mmu-miR-19a-3p mmu-miR-223-3p mmu-miR-301a-3p mmu-miR-301b-3p mmu-miR-30e-5p mmu-miR-546 mmu-miR-709 mmu-miR-9-5p

microRNA set: kinase inhibitor activity (GO:0019210)
